combined oxidative phosphorylation deficiency 43
Rattus norvegicus, Alliance of Genome Resources disease annotations

A combined oxidative phosphorylation deficiency that has material basis in homozygous or compound heterozygous mutation in the TIMM22 gene on chromosome 17p13.3.

Identifier: DOID:0112116
Synonyms: COXPD43; TIMM22-RELATED DISORDER
Parent terms: is a autosomal recessive disease; is a combined oxidative phosphorylation deficiency
Evidence codes: IEA electronic annotation

Associated genes (1):
- Timm22 (translocase of inner mitochondrial membrane 22): implicated via orthology, IEA based on TIMM22 (Hsa)
